Organism: Drosophila melanogaster
Source: FlyBase gene groups

Members (1):
- ClpX (Caseinolytic protease chaperone subunit)

Gene group: Heat shock protein 100 chaperones (HSP100)
Identifier: FBgg0001344
Parent terms: subgroup of Atp-dependent protein folding chaperones (PFC); subgroup of Heat shock proteins (HSP)
